Organism: Homo sapiens
Source: Harmonizome dataset GeneSigDB Published Gene Signatures
Set type: PubMedID
Association: gene-PubMedID associations by PubMedID of publication reporting gene signature
Measurement: association by data aggregation

Genes (12):
- RFC4 (replication factor C subunit 4)
- HSPG2 (heparan sulfate proteoglycan 2)
- MGST1 (microsomal glutathione S-transferase 1)
- GTPBP4 (GTP binding protein 4)
- RAP1A (RAP1A, member of RAS oncogene family)
- ADAM9 (ADAM metallopeptidase domain 9)
- HLA-DPB1 (major histocompatibility complex, class II, DP beta 1)
- SMN1 (survival of motor neuron 1, telomeric)
- PCNA (proliferating cell nuclear antigen)
- NINJ1 (ninjurin 1)
- RB1 (RB transcriptional corepressor 1)
- EIF2S2 (eukaryotic translation initiation factor 2 subunit beta)

Gene set: 12767519-Table1
Study: PMID:12767519
Link: http://genesigdb.org/genesigdb/signaturedetail.jsp?signatureId=12767519-Table1
